# mmu-miR-1a-3p

Organism: Mus musculus
Source: RegNetwork

Targets (730):
Igfbp5, Erc1, Tufm, Tcp11l1, Hivep2, Mapkbp1, Scaf11, Mapk3, Fbxw7, Pdcd10, Bdnf, Lrp1b, Cxcl3, Jund, Osbpl7, Hoxaas3, Slc39a10, Fubp3, Bach2, Srgap2, Plekho2, Avil, Capn13, Kctd10, Tmem106b,
Eeig1, Slc8a1, Bhlhe22, Pde6d, Zup1, Nfatc3, Pwwp3b, Plxna4, Gnpnat1, Fbp1, Met, Eif4e, Phex, Cttnbp2nl, Gria3, Pm20d1, Nr4a2, Fga, Vstm2b, Cd19, Trim44, Twf1, Ppp1r3b, Frmd8, Ajuba,
P4ha2, Mecom, Ptpn14, Plppr4, Ankrd13c, Rictor, Il6, Slc24a2, Exo1, Sspo, Clcn3, Cd2ap, Phlpp2, Adss, Tnrc6b, Tnpo2, Pde4b, Alkal2, Nedd4l, Exoc8, Ptprj, Syde2, Il3, Rasa1, Gpc6,
Smg1, Hic2, Ankib1, Phax, Hsp90b1, Klhl6, Smyd4, Ndrg3, Sptlc2, Pkp2, Anxa4, Elovl6, Npas3, Plpp5, Slc7a2, Hk3, Speg, Eml4, Kdm5d, Exo5, Picalm, Lrch1, Pafah1b1, Glis2, Ppm1d,
Fndc3a, Serpinf1, Ptpn1, Zfp148, Rnf111, Dhx15, Fam91a1, Rps6, Nrxn1, Sh3bgrl3, Mnt, Fndc3b, Pum1, Ptpra, Wiz, Rab6a, Eif1ax, Hnrnpu, Tspyl4, Bcl11a, Dlc1, Tbc1d15, Zmynd11, Myt1l, Mtmr2,
Mag, Avl9, Pml, Hhip, Srp72, Abca1, Nhsl3, Srsf9, Lrat, Nup50, Ndel1, Mmp16, Crem, Snx2, Rcan2, Pax7, Sec62, Clock, Ppib, Ctcf, Sulf1, Phip, Gnb1, Slxl1, Tpm4,
Slc31a1, Btf3l4, Mea1, Ptma, Slc16a3, Prlr, Crisp3, Unc119b, Nsd3, Irx5, Gpr158, Anxa2, H3f3b, Rnf19a, Zfhx4, Map1a, Btaf1, Slc8a2, Nmt2, Klhl5, Sybu, Tsen15, Trps1, Wdr48, Mylk,
Schip1, Zfhx3, Hspe1, Zw10, Slc35b3, Gnpda2, Setbp1, Yipf4, Igf1r, Mtpn, Nalf1, Git1, Pank3, Dlg4, Arf3, Mcf2, Kitl, Mmd, AW549877, Fam168a, C77370, Pip4p1, Tgif1, Larp4, Lyzl6,
Gpatch2, Epc1, Arih1, Zfp800, Pik3c2a, Tfe3, Cdc42se1, Ets1, Jarid2, Otx2, Blcap, Rsbn1, Zbtb20, Elof1, Ferry3, Ypel2, Mgat4a, Hnrnpa1, Cav2, Hgf, Alpl, Rufy2, Zfp239, BC006779, Peak1,
Ddx17, Pdcd4, Kcnd3, Kdm6a, Hmgxb4, Samd9l, Sptbn1, Pgrmc1, Foxp1, Notch3, Dis3, Hnrnpk, Skp2, Col15a1, Hdgfl3, Zmynd8, Arrdc3, Faf2, Zmynd15, Pde1a, Smim14, Calm2, Slc38a3, Dnajc13, Tmem243,
Prkacb, Gabrr2, Fam168b, Eya4, App, Arhgap15, Tgfbr3, Pgam1, 2310002L09Rik, Khsrp, Glcci1, Cep192, Tshz3, Map3k1, Ccnd2, Rspo3, Serp1, Nck2, Miga2, Ube2h, Ndst1, Cplx2, Celsr3, Phc2, Pan2,
Slc25a22, Grk6, Sp2, Sema6d, Cpsf7, Ctnnd1, Kat6a, Slc25a1, Hoxa3, Phf6, Nap1l5, Rybp, Ccsap, Cltc, Rngtt, Fzd7, Cbl, Tmcc1, Srf, Mtmr4, Tmod2, Zbtb4, Nppa, Ptbp1, Actb,
Atf2, Stc2, Caprin1, Rab43, Fgf4, Ywhaz, Fn1, Entpd7, Acta1, Baat, Tcfl5, Gpr85, Frem1, Api5, Nat8l, Zeb2, Xrn2, Cnr1, Timp3, Avpr1a, Col4a3, Zfp281, Sumo2, Pafah1b2, Hnrnpa3,
Hspd1, Spire1, Gdf6, Lyzl1, Prrc1, Magi2, Sgk1, Rasa2, Adpgk, Dgkg, Hspa1b, Thoc2, Cap1, Lratd1, Ndufa8, Slc39a9, Golph3, Mex3c, Tppp, Matr3, Rnf150, Slc25a25, Thrb, Hsd17b11, Spred1,
Baiap2, Tank, Tspoap1, Ap1s1, Pogk, Ppp2r5a, Slc10a7, Ust, Smarcc1, Cers2, Dlg1, Calm1, Ipo8, Hmgn1, Zfp36l2, Amfr, Hand2, 5430421N21Rik, Gja3, Myocd, Atp6v1b2, Npc1, Rbfox1, Pitpnc1, Sod1,
Cdk14, Fggy, Bclaf3, Tinag, Arfgef2, Sec61a1, Max, Tspan9, Coro1b, Tbp, Arfip1, Tacr1, Pdgfa, Rabgap1l, Det1, Bsn, Tmx1, Fbxl20, Kcnip3, BC024479, Acer2, Ss18, Mef2a, Smap1, Fam13b,
Ncoa4, Bhmt2, Fbxo33, Tra2b, Ubn1, Chsy1, Zfyve27, Nup58, Eml3, Mpz, Hycc1, Ppp4r3b, Ubqln1, Igf1, F8a, Bag4, Dnajc6, Mal2, Cnn3, Ammecr1l, Kpnb1, Tent2, Zbtb41, Bcl7a, Vegfa,
Rheb, Ppm1b, Atg13, Pla2g4a, Rev1, Stk39, Bex4, Dgke, Smarcb1, Nucleolin, Zfp827, Zxdb, Ccnd1, Cped1, Ucp2, Tgif2, Prex1, Ash1l, Gm7008, Ankrd29, Otud5, Atxn1l, Zic4, Med1, Tbx3,
Wipf2, Vdac2, Mbtd1, Srsf3, Slc35f1, Caap1, Hmcn1, Necab1, Sec22b, Meox2, Cttnbp2, Ppp4r2, Vamp2, Srsf1, Vezf1, Hs3st3b1, Csf1, Mab21l1, Daam1, Wdr1, Stard7, Champ1, Arid2, Bri3bp, Cntnap2,
Frmd3, Nectin3, Dnajc5, Txndc8, Eed, Ccdc169, Kank4, Adgra3, Bicd1, Cyb5b, Man2a1, Gdap1l1, Mtx1, Sprr1b, Skic8, Zfp36l1, Klf4, Slc37a3, Cdc14a, Ddx3x, Kcnf1, Rsu1, Tagln2, Ankrd23, Snai2,
Qki, Rit2, Lasp1, Fap, Ctbp2, Xpo6, Zzz3, Adar, Sri, Pdik1l, Vldlr, Rarb, Bltp3b, Cdc42, Rad54l2, Wipf1, Arf6, Ywhaq, Sfrp1, Rhot1, Tia1, Zc3h7b, G6pdx, Mllt3, Sec16b,
Sp1, Nxt2, Fut8, Cox8a, Atp2c1, Fras1, Cdk9, Gata4, Cbx6, G3bp2, Trim2, Carmil1, Kctd13, Hmbox1, Sdcbp, Fgf14, Braf, Utrn, Nr2e1, Fubp1, Trim42, Cenpe, Ube4a, Ttc7b, Efnb2,
Tecpr2, Phf20l1, Gkn2, Abcb7, Dennd2b, Pmepa1, Neto1, Sfxn5, Lpp, Kmt2e, Tspan4, Pax3, Arap2, Cask, Aff1, Ap3d1, Sec63, Zkscan1, Tex2, Gas2l1, Zfp182, Stag2, Ralgapb, Rap1b, Ift80,
Nadk, Slc72a1, Mmd2, Tmem135, Gja1, Hdac4, Gnaq, Tkt, Galnt1, Syt1, Slc29a3, Ubc, Nfxl1, Smarca4, Frs2, Gch1, Cebpz, Arhgap21, Rrbp1, Edn1, Hsd17b4, Epb41l4b, Zmat3, Ap2a1, Spats2l,
Alx1, Xpnpep3, Lmbr1, Wbp1l, Snx25, Syncrip, Ncoa3, Nr1h3, Pola1, Ywhab, Mphosph6, Dgat2, Hmgcr, Cwf19l1, Tmsb4x, Tab3, Anp32b, Dcaf12l1, Azin1, Ccp110, Cpeb1, Bscl2, Mitd1, Dock10, Trappc4,
Snap25, Hinfp, Mast2, Mxd1, Unc50, Lin7c, Cited2, Kdm2b, E2f5, Hnrnpl, Camk1d, Ntrk2, Gnal, Zranb3, Odf4, Taok3, Zfp580, Tcf7l2, Rsbn1l, Arcn1, C1galt1, Myh6, Usp33, Cnot1, Elf1,
Rnf145, Wnt3, Cxcr4, Psg25, Gpd2, Fyn, Map4k3, Sra1, Ddx5, Mrtfa, Sash1, Celf4, Cdc5l, Fam117b, Ccser1, Gm13749, Zfp280d, Trhde, Ptprg, Hacd3, Mtss1, Ubr5, Adam19, Dnmt3a, Osbp,
Kcnj2, Eaf1, Sox6, Nfatc2, Rfx3, Fbln2, Atp6ap2, Zfp236, Lrrc8a, Slc45a4, Luzp1, Tpm3, Zfp326, Abhd6, Xpo7, Coro1c, Slc25a53, Hace1, St3gal4, Trappc3, Cacnb2, Pak3, Srpk2, Thbs1, Gnptab,
Hecw1, Fosb, Nol4l, Onecut2, Ktn1, Smad2, Meis1, Pde7a, Krt16, Tmem178, Bpnt1, Ip6k2, Mon2, Ago1, Sostdc1, Arhgef3, Acap2, Chst11, Rnf138, Atp6v1a, Rnf38, Nfat5, Akap13, Wdr6, Josd1,
Kif2a, Tnks2, Crispld1, Poldip3, Gtf2b
